Organism: Homo sapiens
Source: Probes & Drugs

Targets (6):
- CA7 (carbonic anhydrase 7): biochemical pActivity 5.49
- CA2 (carbonic anhydrase 2): biochemical pActivity 5.99
- CA9 (carbonic anhydrase 9): biochemical pActivity 5.04
- CA1 (carbonic anhydrase 1): biochemical pActivity 5.01
- CA12 (carbonic anhydrase 12): biochemical pActivity 5.08
- CA14 (carbonic anhydrase 14): biochemical pActivity 6.26

Compound: PD065269
